Phenotype: P-body
Species: Drosophila melanogaster
Database: FlyBase phenotype annotations (phenotypic class, or the anatomical structure affected)

Genes whose perturbation gives this phenotype (2):
- pcm (pacman): pcm<5> (cold sensitive) PMID:18708044
- DCP2 (Decapping protein 2): DCP2<del21> (germline clone) PMID:18708044
